GO term: epithelial to mesenchymal transition involved in endocardial cushion formation
Species: Sus scrofa
Database: Gene Ontology annotations
Description: A transition where a cardiac epithelial cell loses apical/basolateral polarity, severs intercellular adhesive junctions, degrades basement membrane components and becomes a migratory mesenchymal cell that will contribute to the formation of the endocardial cushion.
Identifier: GO:0003198
Parent terms: is a cardiac epithelial to mesenchymal transition; part of endocardial cushion formation
Aspect: biological process
Evidence codes: IEA electronic annotation

Genes annotated directly: involved in, IEA (4):
SNAI1 NOTCH1 ENG SMAD4
